GO Biological Process Annotations 2023
Organism: Homo sapiens
Source: Harmonizome
curated annotations of genes with biological processes

glial cell fate commitment: HES5, SOX2
  The process in which the developmental fate of a cell becomes restricted such that it will develop into a glial cell. (Gene Ontology, GO_0021781)
inflammatory response to wounding: CCR2, HMOX1, IL6, MAPK9, TLR3, TNF
ER-dependent peroxisome organization: PEX16
  A process of peroxisome organization in which assembly or arrangement of constituent parts takes place in the endoplasmic reticulum. (Gene Ontology, GO_0032581)
regulation of ferrous iron binding: B2M, HFE
dopamine biosynthetic process from tyrosine: TH
  The chemical reactions and pathways resulting in the formation of dopamine (3,4-dihydroxyphenylethylamine) from L-tyrosine, via the metabolic precursor 3,4-dihydroxy-L-phenylalanine (L-dopa). Dopamine is a catecholamine neurotransmitter and a metabolic precursor of norepinephrine and epinephrine. (Gene Ontology, GO_0006585)
mitochondrial mRNA surveillance: SUPV3L1
  The set of processes involved in identifying and degrading messenger RNA (mRNA) within the mitochondrion. (Gene Ontology, GO_0035946)
pyrimidine ribonucleotide salvage: UCK1, UCK2
  The pathway by which pyrimidine bases or pyrimidine ribonucleosides from pyrimidine nucleotide breakdown are converted back to pyrimidine ribonucleotides. The salvage pathway is important where there is no de novo pyrimidine nucleotide biosynthesis. (Gene Ontology, GO_0010138)
nucleoid organization: CHCHD10
creatine transmembrane transport: SLC16A12, SLC16A9, SLC6A13, SLC6A8
  The directed movement of creatine into, out of or within a cell, or between cells, by means of some agent such as a transporter or pore. Creatine is a compound synthesized from the amino acids arginine, glycine, and methionine that occurs in muscle. (Gene Ontology, GO_0015881)
cap-independent translational initiation of linear mRNA: RBM4
negative regulation of DNA ligation: TFIP11
negative regulation of chromatin binding: BTAF1, WAPL
  Any process that stops or reduces the frequency, rate or extent of chromatin binding. Chromatin binding is the selective interaction with chromatin, the network of fibers of DNA, protein, and sometimes RNA, that make up the chromosomes of the eukaryotic nucleus during interphase. (Gene Ontology, GO_0035562)
regulation of chaperone-mediated protein complex assembly: STUB1
  Any process that modulates the frequency, rate, or extent of chaperone-mediated protein complex assembly. Chaperone-mediated protein complex assembly is the aggregation, arrangement and bonding together of a set of components to form a protein complex, mediated by chaperone molecules that do not form part of the finished complex. (Gene Ontology, GO_0090034)
negative regulation of glycogen biosynthetic process: ENPP1, GSK3A, GSK3B, INPP5K, PASK, SELENOS
  Any process that stops, prevents, or reduces the frequency, rate or extent of the chemical reactions and pathways resulting in the formation of glycogen. (Gene Ontology, GO_0045719)
Mo-molybdopterin cofactor metabolic process: GPHN, MOCS1, MOCS2, MOCS3
  The chemical reactions and pathways involving the Mo-molybdopterin cofactor, essential for the catalytic activity of some enzymes. The cofactor consists of a mononuclear molybdenum (Mo) ion coordinated by one or two molybdopterin ligands. (Gene Ontology, GO_0019720)
cellular response to hydrogen sulfide: KDR
mannitol transmembrane transport: SLC26A6
  The directed movement of mannitol into, out of or within a cell, or between cells, by means of some agent such as a transporter or pore. Mannitol is the alditol derived from D-mannose by reduction of the aldehyde group. (Gene Ontology, GO_0015797)
protein localization to cell leading edge: CORO1B, OCLN
  A process in which a protein is transported to, or maintained in, a location within a cell leading edge. (Gene Ontology, GO_1902463)
ureteric bud elongation: FGF1, SALL1
  The developmental growth in which the ureteric bud grows along its axis beginning with the growth of the primary ureteric bud and ending when the branches of the bud have elongated. (Gene Ontology, GO_0060677)
inflammatory cell apoptotic process: CTSL, HCAR2, IL6, IRF3, PLEKHO2
  Any apoptotic process in an inflammatory cell, any cell participating in the inflammatory response to a foreign substance e.g. neutrophil, macrophage. (Gene Ontology, GO_0006925)
regulation of integrin biosynthetic process: AKR1B1, NOX1, S100A9, TGFB2, TMEFF2
  Any process that modulates the frequency, rate or extent of the chemical reactions and pathways resulting in the formation of integrins. (Gene Ontology, GO_0045113)
purine nucleoside metabolic process: DGUOK, MACROD1, MACROD2, NUDT1, OARD1
  The chemical reactions and pathways involving one of a family of organic molecules consisting of a purine base covalently bonded to a sugar ribose (a ribonucleoside) or deoxyribose (a deoxyribonucleoside). (Gene Ontology, GO_0042278)
base-excision repair, DNA ligation: LIG3
  The ligation by DNA ligase of DNA strands. Ligation occurs after polymerase action to fill the gap left by the action of endonucleases during base-excision repair. (Gene Ontology, GO_0006288)
ureteric bud invasion: SALL1
  The process in which the ureteric bud grows along its axis and contributes to the formation of the metanephros. (Gene Ontology, GO_0072092)
endoplasmic reticulum-plasma membrane tethering: GRAMD2A, VAPB
unsaturated monocarboxylic acid metabolic process: ACOT4
  The chemical reactions and pathways involving unsaturated monocarboxylic acids, any organic acid containing one carboxyl (COOH) group or anion (COO-) and one or more unsaturated C-C bonds. (Gene Ontology, GO_0032789)
regulation of translational frameshifting: SHFL
L-proline transmembrane transport: SLC36A4, SLC38A2, SLC6A20
medium-chain fatty acid biosynthetic process: ABHD1, ABHD2, ABHD3, ACOT7, OLAH, OXSM
  The chemical reactions and pathways resulting in the formation of any fatty acid with a chain length of between C6 and C12. (Gene Ontology, GO_0051792)
retrotransposon silencing by mRNA destabilization: MOV10, TUT4, TUT7
